PCCB (Homo sapiens): relations recorded in curated interaction databases

PCCB interacts with ACACA (BioGRID) [PMID 24981860]; ACSF2 (BioGRID) [PMID 33961781]; ACSM5 (BioGRID) [PMID 33961781]; ACTN3 (IntAct/BioGRID) [PMID 32296183]; AGR2 (BioGRID) [PMID 30575818]; AK4 (BioGRID) [PMID 33961781]; ALKBH4 (BioGRID) [PMID 35831314]; AMACR (BioGRID) [PMID 33961781]; AMZ2 (BioGRID) [PMID 33961781]; AQP12B (BioGRID) [PMID 33961781]; ARF4 (BioGRID) [PMID 35844135]; ARL10 (BioGRID) [PMID 35844135]; ARL5A (BioGRID) [PMID 35844135]; ARNT (BioGRID) [PMID 33961781]; ATG16L1 (BioGRID) [PMID 37689310]; ATP5F1B (BioGRID) [PMID 31536960]; ATP5F1C (BioGRID) [PMID 31536960]; ATP6V1A (BioGRID) [PMID 31536960]; BICD1 (BioGRID) [PMID 28718761]; BTRC (BioGRID) [PMID 37689310]; CCNF (BioGRID) [PMID 36114006]; CDK17 (IntAct/BioGRID) [PMID 32707033]; CFTR (IntAct) [PMID 36012204]; CLEC16A (BioGRID) [PMID 36538041]; COA3 (BioGRID) [PMID 31536960].
PCCB interacts with COMMD5 (BioGRID) [PMID 33961781]; COP1 (BioGRID) [PMID 37689310]; CORO1C (BioGRID) [PMID 31536960]; CSNK2B (IntAct) [PMID 10094392]; DCAF10 (BioGRID) [PMID 37689310]; DCAF12 (BioGRID) [PMID 37689310]; DCAF13 (BioGRID) [PMID 37689310]; DCAF4 (BioGRID) [PMID 37689310]; DCAF6 (BioGRID) [PMID 37689310]; DCTN4 (BioGRID) [PMID 28718761]; DDX3X (IntAct) [PMID 22810585]; DET1 (BioGRID) [PMID 37689310]; DHRS4 (BioGRID) [PMID 33961781]; DPF2 (BioGRID) [PMID 28533407]; DSCR9 (IntAct) [PMID 35914814]; DYNLT1 (BioGRID) [PMID 28718761]; DYRK2 (IntAct) [PMID 32707033]; EED (BioGRID) [PMID 37689310]; EPS15 (BioGRID) [PMID 19380743]; ESR2 (BioGRID) [PMID 29509190]; FAM81A (BioGRID) [PMID 33961781]; FBXL17 (BioGRID) [PMID 31560077]; FBXW5 (BioGRID) [PMID 37689310]; FHIP1A (IntAct) [PMID 34882091]; FXR1 (IntAct/BioGRID) [PMID 21653829].
PCCB interacts with GATA4 (IntAct/BioGRID) [PMID 35140242]; GCAT (BioGRID) [PMID 33961781]; GNB2 (BioGRID) [PMID 37689310]; HADHA (BioGRID) [PMID 31536960]; HADHB (BioGRID) [PMID 31536960]; HDAC1 (BioGRID) [PMID 34709266]; HDHD3 (BioGRID) [PMID 33961781]; HMGCL (BioGRID) [PMID 33961781]; HOOK1 (BioGRID) [PMID 28718761]; HOOK3 (BioGRID) [PMID 28718761]; HUWE1 (BioGRID) [PMID 25147182]; IFIT1 (IntAct/BioGRID) [PMID 21642987]; INPPL1 (IntAct/BioGRID) [PMID 19380743]; ISX (IntAct/BioGRID) [PMID 35140242]; ITSN2 (BioGRID) [PMID 35831314]; KATNB1 (BioGRID) [PMID 37689310]; KBTBD4 (BioGRID) [PMID 33417871]; KDM1A (BioGRID) [PMID 34709266]; LACRT (BioGRID) [PMID 33961781]; LARS2 (BioGRID) [PMID 33961781]; LCN1 (BioGRID) [PMID 33961781]; LGALS9 (BioGRID) [PMID 31995728]; LHX6 (IntAct/BioGRID) [PMID 35140242]; LYPLA1 (BioGRID) [PMID 26344197]; MALAT1 (BioGRID) [PMID 28973437].
PCCB interacts with MALSU1 (BioGRID) [PMID 33961781]; MCCC1 (BioGRID) [PMID 24981860, 33961781]; MCCC2 (BioGRID) [PMID 24981860]; MICOS10 (BioGRID) [PMID 31536960]; MOV10 (BioGRID) [PMID 22658674]; MRI1 (BioGRID) [PMID 35831314]; MRM2 (BioGRID) [PMID 33961781]; MRPL27 (BioGRID) [PMID 33961781]; MRPL58 (IntAct/BioGRID) [PMID 20186120]; MRPS24 (BioGRID) [PMID 33961781]; MTCH2 (BioGRID) [PMID 31536960]; MTDH (BioGRID) [PMID 22199357]; MTG2 (BioGRID) [PMID 33961781]; MYC (BioGRID) [PMID 36424410]; NDUFS1 (BioGRID) [PMID 31536960]; NDUFS2 (BioGRID) [PMID 31536960]; NDUFS3 (BioGRID) [PMID 31536960]; NDUFS7 (BioGRID) [PMID 31536960, 33961781]; NDUFS8 (BioGRID) [PMID 31536960]; NDUFV1 (BioGRID) [PMID 31536960]; NFKB1 (IntAct) [PMID 25609649]; NIPSNAP3A (BioGRID) [PMID 33961781]; NLE1 (BioGRID) [PMID 37689310]; NLRP7 (BioGRID) [PMID 33838681]; NR2C2 (BioGRID) [PMID 30463901].
PCCB interacts with NUP43 (BioGRID) [PMID 37689310]; NXF1 (BioGRID) [PMID 22658674]; OGDH (BioGRID) [PMID 31536960]; OR52B2 (BioGRID) [PMID 33961781]; PAF1 (IntAct/BioGRID) [PMID 24981860]; PAFAH1B1 (BioGRID) [PMID 37689310]; PC (BioGRID) [PMID 24981860]; PCAT1 (BioGRID) [PMID 31903119]; PCCA (IntAct/DIP/BioGRID/HPRD) [PMID 11749052, 20725044, 24981860, 26344197, 28514442, 33961781]; PDPK1 (BioGRID) [PMID 35831314]; PER2 (BioGRID) [PMID 35122331]; PHB1 (BioGRID) [PMID 31536960]; PHB2 (BioGRID) [PMID 31536960]; PHF21A (BioGRID) [PMID 34709266]; PHIP (BioGRID) [PMID 37689310]; PLD2 (BioGRID) [PMID 35007762]; PLD5 (BioGRID) [PMID 35007762]; POC1B (BioGRID) [PMID 37689310]; PPA2 (BioGRID) [PMID 26186194]; PPP2R2B (IntAct) [PMID 19156129]; PRDM1 (IntAct/BioGRID) [PMID 35140242]; PRKN (BioGRID) [PMID 24244333, 35509820]; PTEN (BioGRID) [PMID 21532586]; PUS1 (BioGRID) [PMID 33961781]; PYCR2 (BioGRID) [PMID 33961781].
PCCB interacts with RAB5IF (BioGRID) [PMID 31536960]; RBBP7 (BioGRID) [PMID 37689310]; RBX1 (BioGRID) [PMID 30349055]; RCOR1 (BioGRID) [PMID 34709266]; RECQL4 (BioGRID) [PMID 29229926]; RUFY1 (BioGRID) [PMID 36282215]; SCCPDH (BioGRID) [PMID 31536960]; SCGB2A1 (BioGRID) [PMID 33961781]; SIRT5 (BioGRID) [PMID 33961781]; SMU1 (BioGRID) [PMID 37689310]; SPRTN (BioGRID) [PMID 33567341]; STAU1 (BioGRID) [PMID 36232890]; STK19 (IntAct/BioGRID) [PMID 32707033]; TLE2 (BioGRID) [PMID 37689310]; TOMM22 (BioGRID) [PMID 31536960]; TOMM40 (BioGRID) [PMID 31536960]; TOMM5 (BioGRID) [PMID 31536960]; TP53 (BioGRID) [PMID 31152661]; TPR (IntAct/BioGRID) [PMID 30021884]; TRIM23 (BioGRID) [PMID 35844135]; TRIM25 (BioGRID) [PMID 29117863]; TRIM37 (BioGRID) [PMID 32908313]; TRIM43 (BioGRID) [PMID 33961781]; TRIM67 (BioGRID) [PMID 36215168]; UBC (BioGRID) [PMID 27182664].
PCCB interacts with UBE2N (BioGRID) [PMID 18678647]; UQCRC1 (BioGRID) [PMID 31536960]; UQCRC2 (BioGRID) [PMID 31536960]; VDAC2 (BioGRID) [PMID 31536960]; VDAC3 (BioGRID) [PMID 31536960]; VSX1 (IntAct/BioGRID) [PMID 35140242]; WDR5 (BioGRID) [PMID 37689310]; WDR53 (BioGRID) [PMID 37689310]; WDR76 (BioGRID) [PMID 37689310]; WDTC1 (BioGRID) [PMID 37689310]; WSB2 (BioGRID) [PMID 37689310]; WWP2 (BioGRID) [PMID 25071155]; YARS2 (BioGRID) [PMID 33961781]; ZNF746 (BioGRID) [PMID 25315684]; ZNF782 (BioGRID) [PMID 31536960]; ZRANB1 (BioGRID) [PMID 35944360].
PCCB is affected by biotinate (IntAct) [PMID 6765947, 14681455, 20725044, 29033250]; magnesium(2+) (IntAct) [PMID 6765947, 14681455, 20725044, 29033250].
PCCB is in a complex with PCCA (IntAct/CORUM) [PMID 6765947, 14681455, 20725044, 29033250].